Organism: Danio rerio
Source: ZFIN single-gene phenotypes, by affected structure or process
Aspect: zebrafish anatomy

Genes whose perturbation gives this phenotype (2):
- meis3 (myeloid ecotropic viral integration site 3): (increased distribution) AB + MO1-meis3 ZDB-PUB-150912-13
- tbx1 (T-box transcription factor 1): (decreased size) tbx1<tu285/tu285> ZDB-PUB-001017-2; (decreased size) tbx1<tm208/tm208> ZDB-PUB-001017-2

Further genes annotated to more specific terms (72):
- adamtsl4 (ADAMTS like 4)
- arhgef7b (Rho guanine nucleotide exchange factor 7b)
- bmp2b (bone morphogenetic protein 2b)
- bmp7a (bone morphogenetic protein 7a)
- cap1 (cyclase associated actin cytoskeleton regulatory protein 1)
- cdh15 (cadherin 15, type 1, M-cadherin (myotubule))
- cdh2 (cadherin 2, type 1, N-cadherin (neuronal))
- cdkn1ca (cyclin dependent kinase inhibitor 1Ca)
- cdx4 (caudal type homeobox 4)
- churc1 (churchill domain containing 1)
- clcn7 (Cl-/H+ antiporter 7)
- coasy (Coenzyme A synthase)
- cpamd8 (C3 and PZP like alpha-2-macroglobulin domain containing 8)
- cspg4 (chondroitin sulfate proteoglycan 4)
- cthrc1a (collagen triple helix repeat containing 1a)
- ctnnb2 (catenin, beta 2)
- ctnnd1 (catenin delta 1)
- ctsba (cathepsin Ba)
- cygb1 (cytoglobin 1)
- def6a (DEF6 guanine nucleotide exchange factor a)
- dio3b (iodothyronine deiodinase 3b)
- dkk1b (dickkopf WNT signaling pathway inhibitor 1b)
- dnaaf11 (dynein axonemal assembly factor 11)
- dyrk3 (dual specificity tyrosine phosphorylation regulated kinase 3)
- dzip1 (DAZ interacting zinc finger protein 1)
- eaf1 (ELL associated factor 1)
- eaf2 (ELL associated factor 2)
- elp3 (elongator acetyltransferase complex subunit 3)
- fgf16 (fibroblast growth factor 16)
- fgf8a (fibroblast growth factor 8a)
- foxa3 (forkhead box A3)
- foxc1a (forkhead box C1a)
- gli2a (GLI family zinc finger 2a)
- gon4lb (gon-4 like b)
- gpc4 (glypican 4)
- greb1 (growth regulating estrogen receptor binding 1)
- ift38 (intraflagellar transport 38)
- ipo8 (importin 8)
- itga5 (integrin subunit alpha 5)
- lbx2 (ladybird homeobox 2)
- lef1 (lymphoid enhancer binding factor 1)
- lpin1a (lipin 1a)
- lurap1 (leucine rich adaptor protein 1)
- mastl (microtubule associated serine/threonine kinase-like)
- mespbb (mesoderm posterior bb)
- msgn1 (mesogenin 1)
- myo1g (myosin IG)
- myoc (myocilin)
- noto (notochord homeobox)
- npc1 (Niemann-Pick disease, type C1)
- pax2a (paired box 2a)
- pnrc2 (proline-rich nuclear receptor coactivator 2)
- ppp1r12a (protein phosphatase 1, regulatory subunit 12A)
- prdm1a (PR domain containing 1a, with ZNF domain)
- prickle1a (prickle homolog 1a)
- prr7 (proline rich 7 (synaptic))
- qkia (QKI, KH domain containing, RNA binding a)
- ripply1 (ripply transcriptional repressor 1)
- shha (sonic hedgehog signaling molecule a)
- smad5 (SMAD family member 5)
- smo (smoothened, frizzled class receptor)
- snai1a (snail family zinc finger 1a)
- socs4 (suppressor of cytokine signaling 4)
- tbx16 (T-box transcription factor 16)
- tbx5a (T-box transcription factor 5a)
- tbx6 (T-box transcription factor 6)
- tbxta (T-box transcription factor Ta)
- thraa (thyroid hormone receptor alpha a)
- tnpo1 (transportin 1)
- ube2d2 (ubiquitin-conjugating enzyme E2D 2 (UBC4/5 homolog, yeast))
- vangl2 (VANGL planar cell polarity protein 2)
- zeb2a (zinc finger E-box binding homeobox 2a)

Phenotype: mesenchyme
A mesh-like cell arrangement, less compact than an epithelium.
Identifier: ZFA:0000393
Parent terms: is a portion of tissue
Child terms with annotated genes: trunk mesenchyme (60); head mesenchyme (8); ventral mesenchyme (3); mesenchyme pectoral fin (3)
